Organism: Homo sapiens
Source: Harmonizome dataset Pathway Commons Protein-Protein Interactions
Set type: interacting protein
Association: protein-protein associations from low-throughput or high-throughput protein-protein interaction data
Measurement: association by data aggregation

Genes (1):
- ZP3 (zona pellucida glycoprotein 3)

Gene set: OR2L13
olfactory receptor, family 2, subfamily L, member 13. Olfactory receptors interact with odorant molecules in the nose, to initiate a neuronal response that triggers the perception of a smell. The olfactory receptor proteins are members of a large family of G-protein-coupled receptors (GPCR) arising from single coding-exon genes. Olfactory receptors share a 7-transmembrane domain structure with many neurotransmitter and hormone receptors and are responsible for the recognition and G protein-mediated transduction of odorant signals. The olfactory receptor gene family is the largest in the genome. The nomenclature assigned to the olfactory receptor genes and proteins for this organism is independent of other organisms. [provided by RefSeq, Jul 2008] (NCBI Entrez Gene Database, 284521)
Link: http://www.ncbi.nlm.nih.gov/gene/284521
